Gene list: Malocclusion
Species: Homo sapiens
Database: Enrichr library GeDiPNet 2023
Set type: genes associated with a disease
Resource: http://gedipnet.bicnirrh.res.in/

Genes (147):
- CACNA1G (calcium voltage-gated channel subunit alpha1 G)
- PTPN11 (protein tyrosine phosphatase non-receptor type 11)
- MSTO1 (misato mitochondrial distribution and morphology regulator 1)
- GJA1 (gap junction protein alpha 1)
- MAN2B1 (mannosidase alpha class 2B member 1)
- TBC1D7 (TBC1 domain family member 7)
- SLC6A8 (solute carrier family 6 member 8)
- OPHN1 (oligophrenin 1)
- FLII (FLII actin remodeling protein)
- FGFR1 (fibroblast growth factor receptor 1)
- PIGY (phosphatidylinositol glycan anchor biosynthesis class Y)
- AIP (AHR interacting HSP90 co-chaperone)
- TNNI2 (troponin I2, fast skeletal type)
- EHMT1 (euchromatic histone lysine methyltransferase 1)
- MYH7 (myosin heavy chain 7)
- SH3PXD2B (SH3 and PX domains 2B)
- PIGV (phosphatidylinositol glycan anchor biosynthesis class V)
- P4HTM (prolyl 4-hydroxylase, transmembrane)
- RAF1 (Raf-1 proto-oncogene, serine/threonine kinase)
- UBE3A (ubiquitin protein ligase E3A)
- KDM5C (lysine demethylase 5C)
- OCRL (OCRL inositol polyphosphate-5-phosphatase)
- SELENON (selenoprotein N)
- ACAN (aggrecan)
- PRKAR1A (protein kinase cAMP-dependent type I regulatory subunit alpha)
- AP1S2 (adaptor related protein complex 1 subunit sigma 2)
- PMM2 (phosphomannomutase 2)
- ADAMTSL4 (ADAMTS like 4)
- HERC2 (HECT and RLD domain containing E3 ubiquitin protein ligase 2)
- ATRX (ATRX chromatin remodeler)
- NHS (NHS actin remodeling regulator)
- LAMB2 (laminin subunit beta 2)
- DEAF1 (DEAF1 transcription factor)
- INSR (insulin receptor)
- CAVIN1 (caveolae associated protein 1)
- GFPT1 (glutamine--fructose-6-phosphate transaminase 1)
- RUNX2 (RUNX family transcription factor 2)
- FLCN (folliculin)
- UPF3B (UPF3B regulator of nonsense mediated mRNA decay)
- CNTNAP2 (contactin associated protein 2)
- GRIA3 (glutamate ionotropic receptor AMPA type subunit 3)
- GNAS (GNAS complex locus)
- DNMT3A (DNA methyltransferase 3 alpha)
- ERCC6 (ERCC excision repair 6, chromatin remodeling factor)
- CLIC2 (CLIC family member 2)
- APC (APC regulator of Wnt signaling pathway)
- MAGEL2 (MAGE family member L2)
- GORAB (golgin, RAB6 interacting)
- PTEN (phosphatase and tensin homolog)
- ERCC8 (ERCC excision repair 8, CSA ubiquitin ligase complex subunit)
- PCGF2 (polycomb group ring finger 2)
- CA2 (carbonic anhydrase 2)
- SMAD4 (SMAD family member 4)
- TGFB1 (transforming growth factor beta 1)
- FBN1 (fibrillin 1)
- TXNL4A (thioredoxin like 4A)
- RECQL4 (RecQ like helicase 4)
- COLQ (collagen like tail subunit of asymmetric acetylcholinesterase)
- MYH8 (myosin heavy chain 8)
- SLC6A17 (solute carrier family 6 member 17)
- CUL7 (cullin 7)
- TWIST2 (twist family bHLH transcription factor 2)
- HNF4A (hepatocyte nuclear factor 4 alpha)
- GPR101 (G protein-coupled receptor 101)
- HERC1 (HECT and RLD domain containing E3 ubiquitin protein ligase family member 1)
- SLC25A24 (solute carrier family 25 member 24)
- CHRNE (cholinergic receptor nicotinic epsilon subunit)
- PTCH1 (patched 1)
- FGFR2 (fibroblast growth factor receptor 2)
- STEEP1 (STING1 ER exit protein 1)
- ATAD3A (ATPase family AAA domain containing 3A)
- HNRNPK (heterogeneous nuclear ribonucleoprotein K)
- PAX3 (paired box 3)
- IARS2 (isoleucyl-tRNA synthetase 2, mitochondrial)
- SLC9A6 (solute carrier family 9 member A6)
- ANKRD11 (ankyrin repeat domain 11)
- GPC3 (glypican 3)
- GLB1 (galactosidase beta 1)
- HS6ST2 (heparan sulfate 6-O-sulfotransferase 2)
- TTN (titin)
- TPRKB (TP53RK binding protein)
- SOX18 (SRY-box transcription factor 18)
- PGAP3 (post-GPI attachment to proteins phospholipase 3)
- KPTN (kaptin, actin binding protein)
- CLCN4 (Cl-/H+ antiporter 4)
- CDH11 (cadherin 11)
- ANKH (ANKH inorganic pyrophosphate transport regulator)
- AIMP2 (aminoacyl tRNA synthetase complex interacting multifunctional protein 2)
- POC1A (POC1 centriolar protein A)
- KIF11 (kinesin family member 11)
- PIGW (phosphatidylinositol glycan anchor biosynthesis class W)
- PTCH2 (patched 2)
- PHIP (PHIP subunit of CUL4-Ring ligase complex)
- ANTXR1 (ANTXR cell adhesion molecule 1)
- PTDSS1 (phosphatidylserine synthase 1)
- CUL4B (cullin 4B)
- APC2 (APC regulator of Wnt signaling pathway 2)
- EZH2 (enhancer of zeste 2 polycomb repressive complex 2 subunit)
- RPL10 (ribosomal protein L10)
- IQSEC2 (IQ motif and Sec7 domain ArfGEF 2)
- FOXG1 (forkhead box G1)
- ADAMTSL1 (ADAMTS like 1)
- RAI1 (retinoic acid induced 1)
- SFRP4 (secreted frizzled related protein 4)
- DOCK3 (dedicator of cytokinesis 3)
- BSCL2 (BSCL2 lipid droplet biogenesis associated, seipin)
- SOST (sclerostin)
- TNFSF11 (TNF superfamily member 11)
- FMR1 (fragile X messenger ribonucleoprotein 1)
- PYCR1 (pyrroline-5-carboxylate reductase 1)
- SMS (spermine synthase)
- KDM6B (lysine demethylase 6B)
- IDUA (alpha-L-iduronidase)
- SETD2 (SET domain containing 2, histone lysine methyltransferase)
- AGPAT2 (1-acylglycerol-3-phosphate O-acyltransferase 2)
- LRP4 (LDL receptor related protein 4)
- AP4M1 (adaptor related protein complex 4 subunit mu 1)
- RNF113A (ring finger protein 113A)
- AGA (aspartylglucosaminidase)
- IL1RAPL1 (interleukin 1 receptor accessory protein like 1)
- TONSL (tonsoku like, DNA repair protein)
- KCNH1 (potassium voltage-gated channel subfamily H member 1)
- NSD1 (nuclear receptor binding SET domain protein 1)
- PIGL (phosphatidylinositol glycan anchor biosynthesis class L)
- DYM (dymeclin)
- MYH3 (myosin heavy chain 3)
- GALNS (galactosamine (N-acetyl)-6-sulfatase)
- PPARG (peroxisome proliferator activated receptor gamma)
- PQBP1 (polyglutamine binding protein 1)
- WWTR1 (WW domain containing transcription regulator 1)
- NRXN1 (neurexin 1)
- CAV1 (caveolin 1)
- RPS6KA3 (ribosomal protein S6 kinase A3)
- RUSC2 (RUN and SH3 domain containing 2)
- GPC4 (glypican 4)
- GNPTAB (N-acetylglucosamine-1-phosphate transferase subunits alpha and beta)
- FOS (Fos proto-oncogene, AP-1 transcription factor subunit)
- RNF125 (ring finger protein 125)
- POGZ (pogo transposable element derived with ZNF domain)
- STAG2 (STAG2 cohesin complex component)
- PDE4D (phosphodiesterase 4D)
- NFIX (nuclear factor I X)
- LRP5 (LDL receptor related protein 5)
- PIGO (phosphatidylinositol glycan anchor biosynthesis class O)
- SUFU (SUFU negative regulator of hedgehog signaling)
- HNF1B (HNF1 homeobox B)
- PGAP2 (post-GPI attachment to proteins 2)
